# response to steroid hormone

Organism: Homo sapiens
Source: Harmonizome dataset GO Biological Process Annotations 2025
Set type: biological process
Association: gene-biological process associations from curated gene annotations
Measurement: association by literature curation

Any process that results in a change in state or activity of a cell or an organism (in terms of movement, secretion, enzyme production, gene expression, etc.) as a result of a steroid hormone stimulus. (Gene Ontology, GO_0048545)

Genes (33):
HSPA8, URI1, NKX3-1, HSPA1B, HSPA1A, TGFB2, CSN1S1, ATP1A4, TGFB3, SOX30, ABHD2, MGARP, CAV1, RNASEH2A, MBD4, NR1H3, AREG, ADTRP, YAP1, UBE2L3, JUND, ATP1A2, TFPI, NR3C1, ATP1A3,
TGFB1, JUN, PAQR8, THBS1, UBE3A, PAQR7, WBP2, ABCA2

Link: http://amigo.geneontology.org/amigo/term/GO:0048545
